increased embryonic neuroepithelial cell proliferation
Mus musculus, Mouse Genome Informatics, Mammalian Phenotype annotations of single-gene genotypes

increase in the expansion rate of the cells of the embryonic neuroepithelium by cell division

Identifier: MP:0012705
Synonyms: increased embryonic neural ectoderm proliferation; increased embryonic neuroectoderm proliferation; increased embryonic neuroepithelium proliferation; increased neural tube neuroepithelium proliferation; increased neurecto-epithelial cell proliferation
Parent terms: is a abnormal embryonic neuroepithelial cell proliferation

Genes whose perturbation gives this phenotype (5):
- Ambra1 (autophagy/beclin 1 regulator 1): Ambra1<Gt(pGT1.8geo)1Fcec>/Ambra1<Gt(pGT1.8geo)1Fcec> PMID:17589504
- Mirc20: Mirc20<tm1.1Blel>/Mirc20<tm1.1Blel> PMID:26212322
- Scube1 (signal peptide, CUB domain, EGF-like 1): Scube1<tm1Rbya>/Scube1<tm1Rbya> PMID:18303018
- Thoc6 (THO complex 6): Thoc6<em1Schaf>/Thoc6<em1Schaf> PMID:38388531
- Trp53bp2 (transformation related protein 53 binding protein 2): Trp53bp2<tm1Xlu>/Trp53bp2<tm1Xlu> PMID:20619750
